Organism: Homo sapiens
Source: ChEA3 tissue library, muscle
Content: genes co-expressed with the factor in samples of this tissue

Co-expressed genes (300):
NKX2-1, IRS4, RP6-24A23.6, MNX1, GSTM3P1, RP5-862P8.2, PRSS30P, FANCI, RPS2, ZIC5, CSNK1E, SPDYC, BARHL2, GLA, CKMT1B, CDC7, EXO1, SFTA3, HMX2, MAP7D2, FOXB1, NKX2-8, RBM11, UTF1, HOXD13,
DMBX1, CARMIL3, GFI1, ZIC2, FOXC1, RFC5, FANCD2, PDX1, ARF1, FANCA, FOXG1, CKMT1A, NKX2-2, PYGL, NCAPG2, CDC45, SMC1A, RADX, CDC25A, CRYGD, EEF1G, CDT1, DDX12P, USP1, NUP210,
NCAPD3, TIMELESS, RPS4X, CDK2, BLM, PRR14, MYT1, PLAC1, RP11-746P2.3, ZWINT, DHFR, EME1, ASF1B, DTL, MYBL2, CDC6, SLC25A35, RFC3, RPL4, RNASEH2A, P2RX2, BEX5, NKX2-4, NUP62CL, RP11-819M15.2,
CBY2, LARGE2, RNF138, RAD54L, CD19, E2F2, CALCB, GDI1, AP000936.1, PARP1, HOXD10, PRDM13, NMU, TP73, SLAIN1, RPL7A, MCM3, NUP205, ERO1B, HMGN1, SCML2, MAD2L1, RHBDL3, TMEM106C, ASNS,
ZIC3, RECQL4, RFC2, SCML1, BEND4, PCNA, PRC1, PMAIP1, CAMKV, TICRR, H2BW1, RAD51AP1, CHTF18, RP11-22B23.1, HMX1, HDAC1, LIG1, DDX11, MCM4, HAUS6, YARS1, GLB1L2, PKMYT1, NEMP1, ACAD11,
UPF3B, EN2, MZT1, PABIR2, DONSON, GLO1, E2F6P4, RPL36A, RRP1B, ANKRD34B, RP11-599J14.2, FANCG, HOXB9, SEPTIN3, AGK, PHGDH, HMGN2, RBBP4, BCOR, RDM1, ZBTB33, FOXRED2, LBR, HPRT1, TROAP,
HEY1, YWHAE, RUMY4, CBS, DSN1, RFC4, KLRG2, IQGAP3, CDCA5, MOSPD1, SYNGR4, MAP7, MCM10, AC007919.18, RUMY2, PRPS1, CENPU, MCM2, GRID2IP, MIS18A, TUBG1, NKRF, PRSS16, SRP9, FBXO5,
RNF40, SMIM45, POLA2, NUSAP1, NCAPH, HNRNPA1, TOMM20, RBBP7, CASP2, DARS2, PPP1R8, CNOT6, TCF19, PTGES3, RPSA, FAM199X, SLC35B4, SNRPB, SP9, CDK1, DUSP9, DCLRE1A, PRELID1P1, RAB6D, FEN1,
MMD2, GPRIN1, RAC3, AC091654.7, E2F1, CENPH, ZNF503, MCM7, RUMY1, RRM2P3, RHPN1, GINS1, MAGEB2, ALG6, BORA, JPT2, PRR5-ARHGAP8, POU4F1, NUP133, FOXM1, GNAZ, COCH, IPO9, INTS14, SMC4,
ERCC6L, CCT4, H1-0, SMKR1, RPL39, SLC27A2, TCOF1, VHL, XRCC6, ISL2, TUBA1B, SMARCD1, MAPK8IP2, DESI2, RBBP8, GRK6, NUF2, RCCD1, ESPL1, RPL8, TFAP2A, MDC1, SSRP1, HOXA5, HBQ1,
SFXN1, CKB, EIF2AK1, SUPT16H, EEF2, FMR1, EDARADD, RPL7L1, GPR180, SLC16A13, ATAD5, HCN3, POU3F2, EIF3D, ZWILCH, SASS6, PACC1, CKAP2, RCC2, RPL5, PKN3, BRCA1, UBE2T, RHOXF1P3, MCM6,
NEIL3, HASPIN, GART, DEPDC1, MTFR2, SPINK2, PAICS, RP11-423H2.1, RMI2, LRCH2, NT5C3B, YTHDF2, POLD1, NR5A1, C1orf35, SNX10, CRYGFP, GMCL1, POLD3, CDCA7, HOOK1, MSH2, SF3B2, SRSF11, RRM1

Transcription factor: DLX4 (distal-less homeobox 4)
